Organism: Homo sapiens
Source: Enrichr library Rummagene transcription factors
Set type: gene sets mined from supplementary tables of open-access papers
Resource: https://rummagene.com/

Genes (24):
HSPA9, PGRMC1, IKBKG, SGCG, ABCA1, FKBP5, EPRS1, SMPX, NUCLEOLIN, NFKBIB, TGFA, ADGRL4, F2RL2, PLAC8, IRF5, GNAO1, MBL2, PPP2R5B, EIF2AK2, PSIP1, NT5E, DOCK2, SERPINA1, DUSP5

Gene set: PMC8724844-bt-30-1-98-supple2.xlsx-Hallmark pathways-FOSB FOSB
Study: PMC8724844
